Organism: Canis lupus familiaris
Source: Gene Ontology annotations
Aspect: molecular function
Evidence codes: IBA biological aspect of ancestor; IEA electronic annotation

Genes annotated directly (2):
- AOX2: enables, IEA; IBA
- AOX4: enables, IEA; IBA

GO term: aldehyde oxidase activity
Catalysis of the reaction: an aldehyde + O2 + H2O = a carboxylate + H2O2 + H+.
Identifier: GO:0004031
Parent terms: is a oxidoreductase activity, acting on the aldehyde or oxo group of donors, oxygen as acceptor
